cysteine-type endopeptidase activity
Danio rerio, ZFIN single-gene phenotypes, by affected structure or process

Catalysis of the hydrolysis of internal, alpha-peptide bonds in a polypeptide chain by a mechanism in which the sulfhydryl group of a cysteine residue at the active center acts as a nucleophile.

Identifier: GO:0004197
Synonyms: thiol endopeptidase activity
Parent terms: is a endopeptidase activity; is a cysteine-type peptidase activity
Aspect: molecular function

Genes whose perturbation gives this phenotype (6):
- caiap (CARD- and ANK-containing Inflammasome Adaptor Protein): (decreased process quality) WT + MO1-caiap ZDB-PUB-171111-5; (decreased process quality) WT + CRISPR1-caiap ZDB-PUB-171111-5
- cenph (centromere protein H): (increased rate) cenph<tsu055Gt/tsu055Gt> ZDB-PUB-100625-28
- spint1a (serine peptidase inhibitor, Kunitz type 1 a): (increased occurrence) spint1a<hi2217Tg/hi2217Tg> ZDB-PUB-190609-2
- rb1 (retinoblastoma 1): (increased process quality) rb1<sm11/sm11> ZDB-PUB-171213-5
- pycard (PYD and CARD domain containing): (decreased occurrence) i114Tg + MO4-pycard ZDB-PUB-190609-2
- gbp4 (guanylate binding protein 4): (decreased occurrence) WT + MO1-gbp4 ZDB-PUB-160702-7; (decreased occurrence) i114Tg + MO1-gbp4 ZDB-PUB-190609-2
